TOMM40 (Homo sapiens): relations recorded in curated interaction databases

TOMM40 interacts with ABCB6 (BioGRID) [PMID 22939629]; ABCD3 (BioGRID) [PMID 22939629]; ACAA2 (BioGRID) [PMID 22939629]; ACTN1 (BioGRID) [PMID 31536960]; AGR2 (BioGRID) [PMID 30575818]; AHCY (IntAct) [PMID 28877994]; AHSA1 (BioGRID) [PMID 35271311]; AIFM1 (IntAct/BioGRID) [PMID 26344197, 29568061, 34079125]; AKAP1 (BioGRID) [PMID 34079125]; ALDH5A1 (BioGRID) [PMID 22939629]; ANKRD34C (BioGRID) [PMID 31536960]; ANXA11 (BioGRID) [PMID 26344197]; AP2B1 (BioGRID) [PMID 26344197]; APP (IntAct/BioGRID) [PMID 25959826]; ARHGAP9 (IntAct/BioGRID) [PMID 32203420]; ASB14 (BioGRID) [PMID 33961781]; ASCC3 (HPRD) [PMID 17000644]; ATG2A (IntAct) [PMID 31412244]; ATP1A1 (BioGRID) [PMID 31536960]; ATP1B1 (BioGRID) [PMID 26344197]; ATP1B3 (BioGRID) [PMID 26344197]; ATP2B1 (IntAct/BioGRID) [PMID 26496610]; ATP5F1B (BioGRID) [PMID 31536960]; ATP5F1C (BioGRID) [PMID 31536960]; ATP5ME (IntAct/BioGRID) [PMID 26496610].
TOMM40 interacts with ATP6V0D1 (BioGRID) [PMID 31536960]; ATXN2 (HPRD) [PMID 17000644]; ATXN2L (HPRD) [PMID 17000644]; BAG1 (BioGRID) [PMID 34428256]; BAG2 (IntAct/BioGRID) [PMID 26496610]; BAK1 (BioGRID) [PMID 22939629]; BAX (BioGRID) [PMID 17635912]; BCAP31 (BioGRID) [PMID 31206022]; BCKDHA (BioGRID) [PMID 31536960]; BCL2L13 (BioGRID) [PMID 31536960]; BIRC3 (BioGRID) [PMID 30948266]; BTN3A3 (BioGRID) [PMID 33961781]; C17orf75 (BioGRID) [PMID 31536960]; C1QBP (BioGRID) [PMID 22939629]; C9orf78 (BioGRID) [PMID 35241646]; CAB39 (BioGRID) [PMID 26344197]; CALR (BioGRID) [PMID 31536960]; CALU (BioGRID) [PMID 31536960]; CAPZB (BioGRID) [PMID 26344197, 35271311]; CD44 (BioGRID) [PMID 31536960]; CDC42 (BioGRID) [PMID 31536960, 31871319]; CDR2 (BioGRID) [PMID 31536960]; CEPT1 (IntAct/BioGRID) [PMID 26496610]; CFTR (IntAct) [PMID 36012204]; CHCHD2 (BioGRID) [PMID 26344197].
TOMM40 interacts with CHCHD3 (IntAct/BioGRID) [PMID 26496610, 33961781]; CISD1 (BioGRID) [PMID 26344197]; CIT (BioGRID) [PMID 31586073]; CLK3 (HPRD) [PMID 17000644]; CLUAP1 (BioGRID) [PMID 29615496]; COA3 (BioGRID) [PMID 31536960]; COIL (BioGRID) [PMID 34079125]; COQ9 (BioGRID) [PMID 27499296]; CORO1C (BioGRID) [PMID 31536960]; COX4I1 (BioGRID) [PMID 31536960]; COX5B (BioGRID) [PMID 26344197]; COX7A2L (BioGRID) [PMID 31536960]; COX7C (BioGRID) [PMID 31536960]; CPT1A (BioGRID) [PMID 22939629, 31536960]; CPT2 (BioGRID) [PMID 26344197]; CTTN (IntAct) [PMID 28877994]; CYB5R3 (BioGRID) [PMID 35271311]; CYC1 (BioGRID) [PMID 26344197, 31536960]; CYP2C9 (IntAct/BioGRID) [PMID 28514442, 33961781]; DAD1 (BioGRID) [PMID 31536960]; DDB2 (HPRD) [PMID 17000644]; DDOST (BioGRID) [PMID 31536960]; DDRGK1 (BioGRID) [PMID 32807901]; DHCR7 (BioGRID) [PMID 31536960]; DIABLO (BioGRID) [PMID 35941108].
TOMM40 interacts with DLD (BioGRID) [PMID 26344197]; DNAH12 (BioGRID) [PMID 33961781]; DNAH8 (BioGRID) [PMID 31536960]; DNAJC10 (BioGRID) [PMID 31536960]; DNAJC30 (BioGRID) [PMID 33961781]; DUSP21 (BioGRID) [PMID 27432908]; DUSP22 (BioGRID) [PMID 27432908]; E2F4 (BioGRID) [PMID 35253629]; ECT2L (BioGRID) [PMID 33961781]; EEF1D (BioGRID) [PMID 31536960]; EEF2 (BioGRID) [PMID 26344197]; EIF3A (BioGRID) [PMID 22939629]; ENG (IntAct/BioGRID) [PMID 31540324]; ERGIC1 (BioGRID) [PMID 31536960]; ESR1 (IntAct/BioGRID) [PMID 31527615]; EXTL3 (BioGRID) [PMID 33961781]; FAF2 (IntAct/BioGRID) [PMID 22119785, 22939629]; FAM118B (BioGRID) [PMID 33961781]; FAM217B (BioGRID) [PMID 33961781]; FAM98A (HPRD) [PMID 17000644]; FARS2 (IntAct/BioGRID) [PMID 26496610]; FBXW7 (BioGRID) [PMID 36159747]; FIS1 (BioGRID) [PMID 22939629]; FKBP1A (IntAct/BioGRID) [PMID 26496610]; FKBP8 (BioGRID) [PMID 35271311].
TOMM40 interacts with FLOT2 (BioGRID) [PMID 22939629]; FMNL1 (BioGRID) [PMID 23182705]; FOXA3 (IntAct/BioGRID) [PMID 25609649]; FOXB1 (IntAct/BioGRID) [PMID 25609649]; FOXF2 (BioGRID) [PMID 33961781]; FOXI1 (IntAct/BioGRID) [PMID 25609649]; FOXJ2 (IntAct/BioGRID) [PMID 25609649]; FOXL1 (IntAct/BioGRID) [PMID 25609649]; FOXRED2 (IntAct/BioGRID) [PMID 28514442, 33961781]; FUBP1 (BioGRID) [PMID 26344197]; GANAB (BioGRID) [PMID 31536960]; GBA1LP (BioGRID) [PMID 33961781]; GOLGA7 (BioGRID) [PMID 33961781]; GP5 (BioGRID) [PMID 33961781]; GSR (BioGRID) [PMID 26344197]; HADHA (BioGRID) [PMID 26344197, 31536960]; HADHB (BioGRID) [PMID 31536960]; HDDC3 (BioGRID) [PMID 33961781]; HLA-B (IntAct) [PMID 17353931]; HMGCL (BioGRID) [PMID 26344197]; HNRNPC (BioGRID) [PMID 31536960]; HNRNPD (BioGRID) [PMID 31536960]; HSD17B10 (BioGRID) [PMID 25591737, 26344197]; HSF1 (BioGRID) [PMID 36339263]; HSP90AA1 (BioGRID) [PMID 15644312].
TOMM40 interacts with HSP90B1 (BioGRID) [PMID 31536960]; HSPA4 (BioGRID) [PMID 15644312]; HSPA8 (HPRD) [PMID 15644312]; HSPB1 (BioGRID) [PMID 30669930]; IMMT (IntAct/BioGRID) [PMID 26496610]; ITIH1 (IntAct/BioGRID) [PMID 26496610]; KIF20A (BioGRID) [PMID 31586073]; KLRF1 (IntAct/BioGRID) [PMID 26186194, 28514442]; KPRP (BioGRID) [PMID 31536960]; KRBA1 (IntAct/BioGRID) [PMID 28514442]; LAMA1 (IntAct/BioGRID) [PMID 26496610]; LAMTOR1 (BioGRID) [PMID 34079125]; LAMTOR3 (BioGRID) [PMID 22939629]; LBX1 (HPRD) [PMID 17000644]; LDLRAD4 (BioGRID) [PMID 26186194]; LGALS9 (BioGRID) [PMID 31995728]; LRPAP1 (HPRD) [PMID 17000644]; LRPPRC (BioGRID) [PMID 31536960]; LRRK2 (IntAct) [PMID 31046837]; LRRTM2 (BioGRID) [PMID 26186194]; LYPD3 (BioGRID) [PMID 26186194]; MAD2L2 (BioGRID) [PMID 30154076]; MAGT1 (BioGRID) [PMID 31536960]; MAPT (IntAct) [PMID 35063084]; MARCHF5 (BioGRID) [PMID 32142684].
TOMM40 interacts with MCAT (HPRD) [PMID 17000644]; MEIS1 (HPRD) [PMID 17000644]; MEST (BioGRID) [PMID 31536960]; MGST3 (IntAct/BioGRID) [PMID 29568061, 31536960]; MICOS10 (BioGRID) [PMID 31536960]; MOGS (BioGRID) [PMID 31536960]; MRPL42 (BioGRID) [PMID 33961781]; MRPL55 (BioGRID) [PMID 22939629]; MT-CO2 (BioGRID) [PMID 31536960]; MTCH1 (BioGRID) [PMID 26344197, 32877691]; MTCH2 (BioGRID) [PMID 26344197, 32877691]; MTG2 (BioGRID) [PMID 33961781]; MTX1 (BioGRID) [PMID 15644312]; MYL12A (BioGRID) [PMID 31536960]; NAP1L1 (BioGRID) [PMID 31536960]; NAPA (IntAct) [PMID 28877994]; NAPG (IntAct) [PMID 28877994]; NCL (BioGRID) [PMID 31536960]; NCOR2 (HPRD) [PMID 17000644]; NCR3LG1 (IntAct/BioGRID) [PMID 28514442, 33961781]; NDUFA2 (BioGRID) [PMID 26344197]; NDUFA4 (BioGRID) [PMID 27499296, 31536960]; NDUFA7 (BioGRID) [PMID 22939629]; NDUFA9 (BioGRID) [PMID 31536960]; NDUFB8 (BioGRID) [PMID 26344197, 31536960, 33961781].
TOMM40 interacts with NDUFS1 (BioGRID) [PMID 26344197, 31536960]; NDUFS2 (BioGRID) [PMID 31536960]; NDUFS3 (BioGRID) [PMID 31536960]; NDUFS5 (BioGRID) [PMID 31536960]; NDUFS7 (BioGRID) [PMID 31536960]; NDUFS8 (BioGRID) [PMID 31536960]; NDUFV1 (BioGRID) [PMID 26344197, 31536960]; NEK11 (BioGRID) [PMID 31536960]; NELFB (BioGRID) [PMID 31536960]; NHERF2 (BioGRID) [PMID 22939629, 26344197]; NIPBL (BioGRID) [PMID 22939629]; NIPSNAP1 (BioGRID) [PMID 31536960]; NMRAL1 (BioGRID) [PMID 31796584]; NOS1AP (IntAct/BioGRID) [PMID 26496610]; NR2C2 (BioGRID) [PMID 30463901]; NUFIP2 (HPRD) [PMID 17000644]; NUP35 (BioGRID) [PMID 32344865]; NUP58 (BioGRID) [PMID 22939629]; OCIAD1 (BioGRID) [PMID 27499296, 32877691]; OCIAD2 (BioGRID) [PMID 31536960]; OGDH (HPRD) [PMID 17000644]; OPA1 (BioGRID) [PMID 32877691]; OPTN (BioGRID) [PMID 31723608, 33961781]; OXA1L (BioGRID) [PMID 22939629]; PALM (BioGRID) [PMID 31536960].
TOMM40 interacts with PBXIP1 (HPRD) [PMID 17000644]; PCCB (BioGRID) [PMID 31536960]; PDHA1 (IntAct/BioGRID) [PMID 29128334, 31536960]; PDHB (BioGRID) [PMID 31536960]; PHACTR4 (IntAct/BioGRID) [PMID 26496610]; PHB1 (BioGRID) [PMID 31536960]; PHB2 (BioGRID) [PMID 26344197, 31536960]; PHGDH (IntAct) [PMID 28877994]; PINK1 (BioGRID) [PMID 22280891, 28438176, 30783609, 33961781]; PLEKHA4 (BioGRID) [PMID 31091453]; PLEKHA7 (IntAct) [PMID 28877994]; PLEKHG1 (BioGRID) [PMID 32203420]; PLEKHG5 (BioGRID) [PMID 31536960]; PLGRKT (IntAct/BioGRID) [PMID 29568061]; PLOD1 (BioGRID) [PMID 31536960]; PLOD3 (BioGRID) [PMID 31536960]; PML (HPRD) [PMID 17000644]; POR (BioGRID) [PMID 31536960]; PRC1 (BioGRID) [PMID 31586073]; PRCP (BioGRID) [PMID 26344197]; PRDX5 (BioGRID) [PMID 22939629]; PRKN (BioGRID) [PMID 24149440, 29180628, 30629163]; PSMD7 (BioGRID) [PMID 26344197]; PTMA (BioGRID) [PMID 31536960]; QARS1 (BioGRID) [PMID 26344197].
TOMM40 interacts with RAB10 (BioGRID) [PMID 35271311]; RAB14 (BioGRID) [PMID 35271311]; RAB19 (BioGRID) [PMID 31536960]; RAB1A (BioGRID) [PMID 35271311]; RAB1B (BioGRID) [PMID 26344197, 35271311]; RAB2A (BioGRID) [PMID 31536960, 35271311]; RAB35 (BioGRID) [PMID 35271311]; RAB5IF (BioGRID) [PMID 31536960]; RAB7A (BioGRID) [PMID 29360040, 35271311]; RAC1 (BioGRID) [PMID 31871319]; RAC2 (BioGRID) [PMID 31871319]; RBM33 (HPRD) [PMID 17000644]; RHOA (BioGRID) [PMID 31871319]; RHOB (BioGRID) [PMID 31871319]; RHOBTB1 (BioGRID) [PMID 31871319]; RHOD (BioGRID) [PMID 31871319]; RHOF (BioGRID) [PMID 31871319]; RHOG (BioGRID) [PMID 31871319]; RHOH (BioGRID) [PMID 31871319]; RHOJ (BioGRID) [PMID 31871319]; RLF (HPRD) [PMID 17000644]; RMDN3 (BioGRID) [PMID 22939629]; RND2 (BioGRID) [PMID 31871319]; RNF5 (IntAct/BioGRID) [PMID 26496610]; RPLP0P6 (BioGRID) [PMID 31536960].
TOMM40 interacts with RPN1 (IntAct/BioGRID) [PMID 28877994, 31536960]; RPN2 (BioGRID) [PMID 31536960]; RPRD1B (IntAct) [PMID 28877994]; RPSA (IntAct) [PMID 28877994]; RRBP1 (IntAct) [PMID 28877994]; RSPRY1 (IntAct) [PMID 28877994]; RTN1 (BioGRID) [PMID 33961781]; SAFB (IntAct) [PMID 28877994]; SAMM50 (BioGRID) [PMID 15644312, 22939629, 34037656]; SAYSD1 (BioGRID) [PMID 33961781]; SBDS (BioGRID) [PMID 22939629]; SCARB2 (BioGRID) [PMID 31536960]; SCCPDH (BioGRID) [PMID 31536960]; SDC4 (IntAct) [PMID 28877994]; SDF2 (BioGRID) [PMID 31536960]; SDHB (BioGRID) [PMID 22939629]; SEC13 (IntAct) [PMID 28877994]; SEC23A (IntAct) [PMID 28877994]; SEC23B (IntAct) [PMID 28877994]; SEC24C (IntAct) [PMID 28877994]; SEH1L (IntAct) [PMID 28877994]; SEMA7A (IntAct) [PMID 28877994]; SEPHS1 (IntAct) [PMID 28877994]; SEPTIN11 (BioGRID) [PMID 22939629]; SEPTIN2 (IntAct) [PMID 28877994].
TOMM40 interacts with SEPTIN7 (IntAct) [PMID 28877994]; SERPINH1 (IntAct/BioGRID) [PMID 22939629, 28877994]; SET (IntAct) [PMID 28877994]; SETD1A (IntAct) [PMID 28877994]; SF1 (IntAct/BioGRID) [PMID 22939629, 28877994]; SFPQ (IntAct/BioGRID) [PMID 22939629, 28877994]; SFXN5 (BioGRID) [PMID 33961781]; SGF29 (IntAct) [PMID 28877994]; SGPL1 (BioGRID) [PMID 26344197]; SGTA (IntAct) [PMID 28877994]; SH3GL1 (IntAct) [PMID 28877994]; SH3KBP1 (IntAct) [PMID 28877994]; SHKBP1 (IntAct) [PMID 28877994]; SHLD3 (IntAct) [PMID 29656893]; SIPA1L3 (IntAct) [PMID 28877994]; SIRT4 (IntAct) [PMID 25525879]; SLAMF1 (BioGRID) [PMID 26186194]; SLBP (IntAct) [PMID 28877994]; SLC25A12 (BioGRID) [PMID 32877691]; SLC25A20 (BioGRID) [PMID 31536960]; SLC25A24 (BioGRID) [PMID 33961781]; SLC25A3 (BioGRID) [PMID 26344197]; SLC25A46 (BioGRID) [PMID 28057766]; SLC35F6 (IntAct/BioGRID) [PMID 26496610]; SLC4A1 (BioGRID) [PMID 31536960].
TOMM40 interacts with SMN1 (IntAct) [PMID 28877994]; SMN2 (IntAct) [PMID 28877994]; SMTN (IntAct) [PMID 28877994]; SMYD3 (HPRD) [PMID 15235609]; SNRNP70 (IntAct) [PMID 28877994]; SNRPC (BioGRID) [PMID 22939629]; SNW1 (IntAct) [PMID 28877994]; SNX9 (IntAct) [PMID 28877994]; SORBS1 (IntAct) [PMID 28877994]; SORBS2 (IntAct) [PMID 28877994]; SPINT1 (IntAct) [PMID 28877994]; SPRTN (BioGRID) [PMID 33567341]; SPTAN1 (IntAct) [PMID 28877994]; SPTBN1 (IntAct) [PMID 28877994]; SQSTM1 (IntAct/BioGRID) [PMID 28877994, 34037656]; SRC (IntAct) [PMID 28877994]; SRMS (BioGRID) [PMID 33961781]; SRP9 (BioGRID) [PMID 22939629]; SRPRB (BioGRID) [PMID 22939629]; SRRM2 (IntAct) [PMID 28877994]; SRRT (IntAct) [PMID 28877994]; SSR1 (IntAct) [PMID 28877994]; STOML2 (IntAct) [PMID 28877994]; STON2 (IntAct/BioGRID) [PMID 28877994, 31536960]; STUB1 (IntAct/BioGRID) [PMID 26496610].
TOMM40 interacts with SUMO2 (HPRD) [PMID 17000644]; SYNJ2BP (BioGRID) [PMID 31536960]; TAGLN2 (BioGRID) [PMID 22939629]; TAP1 (IntAct/BioGRID) [PMID 30833792]; TAX1BP3 (BioGRID) [PMID 22939629]; TECTB (BioGRID) [PMID 33961781]; TFAM (BioGRID) [PMID 31536960]; TIAL1 (BioGRID) [PMID 22939629]; TIMM50 (BioGRID) [PMID 22939629, 26344197]; TMEM106B (BioGRID) [PMID 31536960]; TMEM109 (BioGRID) [PMID 31536960]; TMEM205 (BioGRID) [PMID 31536960]; TMPRSS5 (BioGRID) [PMID 33961781]; TOLLIP (BioGRID) [PMID 33545068]; TOMM20 (BioGRID/HPRD) [PMID 10980201, 15644312, 18331822, 22280891, 22939629, 32142684 and 1 more]; TOMM22 (IntAct/BioGRID/HPRD) [PMID 10980201, 12198123, 15644312, 17635912, 22280891, 22939629 and 3 more]; TOMM5 (BioGRID/HPRD) [PMID 18331822, 31536960]; TOMM6 (BioGRID/HPRD) [PMID 18331822, 33961781]; TOMM7 (IntAct/BioGRID/HPRD) [PMID 12198123, 18331822, 22939629]; TOMM70 (BioGRID/HPRD) [PMID 15644312, 22939629, 32142684, 35271311]; TPST2 (BioGRID) [PMID 33961781]; TRABD (BioGRID) [PMID 26186194, 33961781]; TRAK2 (BioGRID) [PMID 33961781]; TRIM67 (BioGRID) [PMID 36215168]; TSR1 (HPRD) [PMID 17000644].
TOMM40 interacts with TUBA1A (BioGRID) [PMID 31536960]; TUBB6 (IntAct/BioGRID) [PMID 26496610]; TUT7 (BioGRID) [PMID 31536960]; UBAC2 (IntAct/BioGRID) [PMID 22119785]; UBAP2 (BioGRID) [PMID 22939629]; UBE2A (BioGRID) [PMID 28031328]; UFL1 (BioGRID) [PMID 32807901]; UQCRQ (BioGRID) [PMID 31536960]; URM1 (BioGRID) [PMID 33961781]; USP30 (BioGRID) [PMID 32142684]; VAPA (BioGRID) [PMID 26344197]; VDAC1 (BioGRID/HPRD) [PMID 15644312, 26344197, 31536960]; VDAC2 (BioGRID) [PMID 26344197, 31536960]; VDAC3 (BioGRID) [PMID 26344197, 31536960]; WIF1 (BioGRID) [PMID 33961781]; WNT4 (IntAct/BioGRID) [PMID 26186194, 28514442]; YJU2 (IntAct/BioGRID) [PMID 26496610]; ZNF460 (BioGRID) [PMID 33961781]; ZNF598 (BioGRID) [PMID 28685749]; ZNF782 (BioGRID) [PMID 31536960].
TOMM40 is in a complex with APP (CORUM) [PMID 16943564]; TOMM20 (IntAct/CORUM) [PMID 14681455, 18331822]; TOMM22 (IntAct/CORUM) [PMID 12198123, 14681455, 18331822]; TOMM5 (IntAct/CORUM) [PMID 14681455, 18331822]; TOMM6 (IntAct/CORUM) [PMID 14681455, 18331822]; TOMM7 (IntAct/CORUM) [PMID 12198123, 14681455, 18331822]; TOMM70 (IntAct/CORUM) [PMID 14681455, 18331822].